# complement factor H deficiency

Organism: Homo sapiens
Source: GenCC gene-disease validity submissions

Genes (1):
- CFH (complement factor H): moderate (autosomal recessive, Ambry Genetics); strong (autosomal recessive, Labcorp Genetics (formerly Invitae)) PMID:11170896 PMID:14978182

Identifier: MONDO:0012350
